# metanephric glomerulus vasculature development

Organism: Sus scrofa
Source: Gene Ontology annotations
Aspect: biological process
Evidence codes: IEA electronic annotation

The biological process whose specific outcome is the progression of a metanephric glomerulus vasculature from an initial condition to its mature state. This process begins with the formation of the metanephric glomerulus vasculature and ends with the mature structure. The metanephric glomerulus vasculature is composed of the tubule structures that carry blood or lymph in the metanephric glomerulus.

Genes annotated directly (2):
- AQP1 (aquaporin 1): involved in, IEA
- OSR1 (odd-skipped related transcription factor 1): involved in, IEA

Further genes annotated to more specific terms (4):
- PDGFRA (platelet derived growth factor receptor alpha)
- PDGFRB (platelet derived growth factor receptor beta)
- TCF21 (transcription factor 21)
- CD34 (CD34 molecule)

Identifier: GO:0072239
Parent terms: is a glomerulus vasculature development; part of metanephric glomerulus development
Child terms with annotated genes: metanephric glomerular mesangium development (2); metanephric glomerulus vasculature morphogenesis (3)
